Organism: Candida albicans SC5314
Source: Gene Ontology annotations
Aspect: molecular function
Evidence codes: IBA biological aspect of ancestor; IEA electronic annotation

Genes annotated directly (1):
- CAALFM_C400060WA (gamma-glutamylcyclotransferase): enables, IEA; IBA

GO term: glutathione specific gamma-glutamylcyclotransferase activity
Catalysis of the reaction: glutathione = 5-oxoproline + L-cysteinylglycine.
Identifier: GO:0061928
Parent terms: is a amidine-lyase activity
